Organism: Mus musculus
Source: Gene Ontology annotations
Aspect: biological process
Evidence codes: IEA electronic annotation; ISO sequence orthology; ISS sequence or structural similarity

Genes annotated directly (4):
- Slc25a29 (solute carrier family 25 (mitochondrial carrier, palmitoylcarnitine transporter), member 29): involved in, ISS; IEA; ISO
- Slc7a1 (solute carrier family 7 (cationic amino acid transporter, y+ system), member 1): involved in, IEA; ISO
- Slc7a3 (solute carrier family 7 (cationic amino acid transporter, y+ system), member 3): involved in, ISO
- Slc7a6 (solute carrier family 7 (cationic amino acid transporter, y+ system), member 6): involved in, IEA; ISO

Further genes annotated to more specific terms (3):
Slc25a15, Slc25a2, Slc7a2

GO term: ornithine transport
The directed movement of ornithine, 2,5-diaminopentanoic acid, into, out of or within a cell, or between cells, by means of some agent such as a transporter or pore.
Identifier: GO:0015822
Parent terms: is a amino acid transport; is a carboxylic acid transport; is a nitrogen compound transport
Child terms with annotated genes: L-ornithine transmembrane transport (6)
